NONHSAG001566
Homo sapiens, miEAA, NPInter mature

microRNAs (6):
hsa-miR-30b-3p, hsa-miR-30e-3p, hsa-miR-30d-3p, hsa-miR-495-3p, hsa-miR-3129-5p, hsa-miR-542-3p
